UDP-xylose transmembrane transporter activity
Saccharomyces cerevisiae S288C, Gene Ontology annotations

Enables the transfer of UDP-xylose from one side of a membrane to the other. UDP-xylose is a substance composed of xylose in glycosidic linkage with uridine diphosphate.

Identifier: GO:0005464
Parent terms: is a pyrimidine nucleotide-sugar transmembrane transporter activity
Aspect: molecular function
Evidence codes: IBA biological aspect of ancestor

Genes annotated directly (1):
- YEA4 (Yea4p): enables, IBA
